# autosomal dominant nonsyndromic deafness 84

Organism: Rattus norvegicus
Source: Rat Genome Database disease ontology annotations
Evidence codes: ISO sequence orthology

An autosomal dominant nonsyndromic deafness characterized by bilateral, progressive sensorineural hearing loss with variable onset and audiogram shape that has material basis in heterozygous mutation in the ATP11A gene on chromosome 13q34.

Genes annotated directly (1):
- Atp11a (ATPase phospholipid transporting 11A): ISO from ClinVar; ISO from OMIM

Identifier: DOID:0070604
Synonyms: autosomal dominant deafness 84; DFNA84; HEARING LOSS, AUTOSOMAL DOMINANT 84
Parent terms: is a autosomal dominant nonsyndromic deafness
